Organism: Mus musculus
Source: Enrichr library MGI Mammalian Phenotype 2017
Set type: genes associated with a phenotype

Genes (12):
- Cidea (cell death-inducing DNA fragmentation factor, alpha subunit-like effector A)
- Gpd2 (glycerol phosphate dehydrogenase 2, mitochondrial)
- Lpin1 (lipin 1)
- Pparg (peroxisome proliferator activated receptor gamma)
- Htr2c (5-hydroxytryptamine (serotonin) receptor 2C)
- Acer1 (alkaline ceramidase 1)
- Nr2c2 (nuclear receptor subfamily 2, group C, member 2)
- Sertad2 (SERTA domain containing 2)
- Adipor2 (adiponectin receptor 2)
- Lclat1 (lysocardiolipin acyltransferase 1)
- Dok1 (docking protein 1)
- Apoe (apolipoprotein E)

Set: MP:0014169 decreased brown adipose tissue mass
